Organism: Homo sapiens
Source: miEAA, NPInter mature

microRNAs (4):
- hsa-miR-16-1-3p
- hsa-miR-10b-3p
- hsa-miR-3928-3p
- hsa-miR-331-3p

microRNA set: PTPRT
